DNA replication
Pseudomonas aeruginosa PAO1, Gene Ontology annotations

The cellular metabolic process in which a cell duplicates one or more molecules of DNA. DNA replication begins when specific sequences, known as origins of replication, are recognized and bound by the origin recognition complex, and ends when the original DNA molecule has been completely duplicated and the copies topologically separated. The unit of replication usually corresponds to the genome of the cell, an organelle, or a virus. The template for replication can either be an existing DNA molecule or RNA.

Identifier: GO:0006260
Parent terms: is a DNA metabolic process
Child terms with annotated genes: DNA-templated DNA replication (20); DNA damage tolerance (2); DNA replication, removal of RNA primer (1); DNA synthesis involved in DNA replication (2)
Aspect: biological process
Evidence codes: IBA biological aspect of ancestor; IDA direct assay; IEA electronic annotation

Genes annotated directly (2):
- dnaX (DNA polymerase III subunits gamma/tau): involved in, IDA PMID:15611049; IEA
- ssb (single-stranded DNA-binding protein): involved in, IEA; IBA

Genes annotated directly: involved in, IEA (21):
- dnaN (DNA polymerase III subunit beta)
- lexA (LexA repressor)
- dnaG (DNA primase)
- dnaQ (DNA polymerase III subunit epsilon)
- holB (DNA polymerase III subunit delta')
- PA3198 (hypothetical protein)
- uvrD (DNA-dependent helicase II)
- PA2613 (recombination factor protein RarA)
- holA (DNA polymerase III subunit delta)
- holC (DNA polymerase III subunit chi)
- PA0669 (error-prone DNA polymerase)
- priA (primosome assembly protein PriA)
- PA1527 (hypothetical protein)
- recQ (ATP-dependent DNA helicase RecQ)
- ligA
- nrdD (anaerobic ribonucleoside triphosphate reductase)
- dnaE (DNA polymerase III subunit alpha)
- dnaB (replicative DNA helicase)
- polA (DNA polymerase I)
- rep (ATP-dependent DNA helicase Rep)
- recF (DNA replication and repair protein RecF)

Further genes annotated to more specific terms (12):
dinB, dnaA, gyrA, gyrB, hupB, PA0591, PA2138, polB, recD, rnhA, rnhB, rnt
